negative regulation of monocyte chemotactic protein-1 production
Homo sapiens, Gene Ontology annotations

Any process that stops, prevents, or reduces the frequency, rate, or extent of production of monocyte chemotactic protein-1.

Identifier: GO:0071638
Synonyms: negative regulation of CCL2 production; negative regulation of MCP-1 production
Parent terms: is a negative regulation of chemokine production; is a regulation of monocyte chemotactic protein-1 production
Regulates: negatively regulates monocyte chemotactic protein-1 production
Aspect: biological process
Evidence codes: IDA direct assay; IEA electronic annotation

Genes annotated directly (6):
- SOCS5 (suppressor of cytokine signaling 5): involved in, IEA
- APOD (apolipoprotein D): involved in, IDA PMID:18842892
- CD24 (CD24 molecule): involved in, IEA
- NR1H4 (nuclear receptor subfamily 1 group H member 4): involved in, IEA
- GSTP1 (glutathione S-transferase pi 1): involved in, IDA PMID:18962899
- C1QTNF3 (C1q and TNF related 3): involved in, IDA PMID:20739398
